Organism: Rattus norvegicus
Source: Gene Ontology annotations
Aspect: cellular component
Evidence codes: IBA biological aspect of ancestor; IDA direct assay; IEA electronic annotation; ISO sequence orthology; ISS sequence or structural similarity

Genes annotated directly (27):
- Cbx1 (chromobox 1): is active in, ISO | located in, IEA
- Asb7 (ankyrin repeat and SOCS box-containing 7): is active in, IEA; ISO
- Pphln1 (periphilin 1): is active in, ISO
- Sumo1 (small ubiquitin-like modifier 1): located in, IDA PMID:15349788
- H1f2 (H1.2 linker histone, cluster member): is active in, ISO
- Dnmt1 (DNA methyltransferase 1): is active in, ISS; ISO | located in, ISO
- H4f3 (H1.3 linker histone, cluster member): is active in, ISO
- Psip1 (PC4 and SRSF1 interacting protein 1): located in, IDA PMID:21345933; ISO
- Aldoa (aldolase, fructose-bisphosphate A): located in, IDA (part of stomach smooth muscle) PMID:19081846; ISO
- Vdr (vitamin D receptor): located in, IDA PMID:12717384; IDA PMID:8392883
- Uhrf1 (ubiquitin-like with PHD and ring finger domains 1): is active in, ISO | located in, ISS; ISO
- Chd5 (chromodomain helicase DNA binding protein 5): located in, ISS; ISO
- Hsf1 (heat shock transcription factor 1): located in, IDA PMID:18997291
- A1cf (APOBEC1 complementation factor): located in, IDA PMID:11870221
- Tcp1 (t-complex 1): located in, IDA PMID:12915127; IEA; ISO
- H1f4 (H1.4 linker histone, cluster member): is active in, ISO | located in, ISO
- Wdr76 (WD repeat domain 76): is active in, IBA | located in, ISO
- Ddx6 (DEAD-box helicase 6): located in, IDA PMID:24141902
- Ezh2 (enhancer of zeste 2 polycomb repressive complex 2 subunit): is active in, IEA; ISO | located in, IEA
- Sirt2 (sirtuin 2): located in, IDA PMID:17344398
- Mecp2 (methyl CpG binding protein 2): is active in, IBA | located in, ISO
- ENSRNOG00000063631: located in, IEA
- Suv39h1 (SUV39H1 histone lysine methyltransferase): is active in, ISO | located in, IEA; ISO
- Smarcad1 (SNF2 related chromatin remodeling ATPase with DExD box 1): located in, ISS; IEA; ISO
- Cbx5 (chromobox 5): is active in, ISO | located in, ISO
- Igfbp3 (insulin-like growth factor binding protein 3): located in, IDA PMID:15125883
- Mphosph8 (M-phase phosphoprotein 8): is active in, IBA | located in, ISS; ISO

Genes annotated directly: located in, ISO (23):
Atrx, Bmi1, Cbx3, Cbx7, Cbx8, Daxx, Dnmt3b, Dnmt3l, Foxc1, H1f5, H2az1, Hdac2, Mbd1, Morc2, Phc2, Rnf2, Rrp1b, Satb1, Sirt1, Top2b, Uba1, Zbtb18, Zfp57

Genes annotated directly: located in, IEA; ISO (15):
- Eme1 (essential meiotic structure-specific endonuclease 1)
- Ezh1 (enhancer of zeste 1 polycomb repressive complex 2 subunit)
- Suv39h2 (SUV39H2 histone lysine methyltransferase)
- Sall1 (spalt-like transcription factor 1)
- Mbd3 (methyl-CpG binding domain protein 3)
- Hdac1 (histone deacetylase 1)
- Dnmt3a (DNA methyltransferase 3 alpha)
- Mbd2 (methyl-CpG binding domain protein 2)
- Cbx6 (chromobox 6)
- Anapc7 (anaphase promoting complex subunit 7)
- Kmt5c (lysine methyltransferase 5C)
- Bend3 (BEN domain containing 3)
- Sall4 (spalt-like transcription factor 4)
- Uhrf2 (ubiquitin like with PHD and ring finger domains 2)
- Trim28 (tripartite motif-containing 28)

Genes annotated directly: is active in, IBA | located in, IEA; ISO (4):
Cbx2, Cnot12, Orc2, Tasor

Further genes annotated to more specific terms (39):
Hmga2, Lrwd1, LOC134478973, Kdm4d, Esco2, Kdm4b, Suz12, Nop53, Hmga1, Cdkn2a, Eed, Rrp8, Sirt6, Cenpb, Baz1a, Ring1, Zfp512, Pole3, Macroh2a1, H2al3, Ikzf1, Ncapd3, Flywch1, Snai1, Zfp512b,
Hells, Smarca5, Incenp, Baz2a, Cenpa, Zfp618, Kdm4c, Pcgf2, Cenpc, Phc1, Kdm4a, Chrac1, G2e3, Baz1b

GO term: heterochromatin
A compact and highly condensed form of chromatin that is refractory to transcription.
Identifier: GO:0000792
Synonyms: transcriptionally inactive chromatin; transcriptionally silent chromatin
Parent terms: is a chromatin
Child terms with annotated genes: sex chromatin (6); pericentric heterochromatin (38); rDNA heterochromatin (5); senescence-associated heterochromatin focus (4)
